Relations of Homo sapiens NPEPL1 in MSigDB transcription factor motif sets, through Pathway Commons

NPEPL1 has its expression controlled by FOXA1; MSX1; PRRX2.